# ataxia-oculomotor apraxia 4

Organism: Xenopus laevis
Source: Alliance of Genome Resources disease annotations
Evidence codes: IEA electronic annotation

An autosomal recessive cerebellar ataxia that is characterized by onset of dystonia and ataxia in the first decade and that has material basis in homozygous or compound heterozygous mutation in the PNKP gene on chromosome 19q13.

Associated genes (1):
- pnkp.S (polynucleotide kinase 3'-phosphatase S homeolog): implicated via orthology, IEA based on PNKP (Hsa)

Identifier: DOID:0081383
Synonyms: AOA4; ataxia-oculomotor apraxia type 4; ataxia with oculomotor apraxia type 4
Parent terms: is a autosomal recessive cerebellar ataxia; is a apraxia; is a ataxia telangiectasia; is a Hereditary Eye Diseases
